microRNA set: guanylate cyclase activity (GO:0004383)
Species: Mus musculus
Database: miEAA, GO Annotations indirect mature

microRNAs (9):
- mmu-miR-1192
- mmu-miR-190a-5p
- mmu-miR-3065-5p
- mmu-miR-3076-3p
- mmu-miR-3097-3p
- mmu-miR-425-5p
- mmu-miR-495-3p
- mmu-miR-654-5p
- mmu-miR-9-5p
